# nascent polypeptide-associated complex

Organism: Macaca mulatta
Source: Gene Ontology annotations
Aspect: cellular component
Evidence codes: IBA biological aspect of ancestor; IEA electronic annotation

A heterodimeric protein complex that can reversibly bind to ribosomes, and is located in direct proximity to newly synthesized polypeptide chains as they emerge from the ribosome.

Genes annotated directly (4):
- BTF3 (basic transcription factor 3): part of, IBA
- F6S3I5: part of, IBA
- NACA (nascent polypeptide associated complex subunit alpha): part of, IEA
- NACAD (NAC alpha domain containing): part of, IEA

Identifier: GO:0005854
Synonyms: NAC; NACA
Parent terms: is a protein-containing complex; part of cytoplasm
